# dUTP biosynthetic process

Organism: Bos taurus
Source: Gene Ontology annotations
Aspect: biological process
Evidence codes: IEA electronic annotation

The chemical reactions and pathways resulting in the formation of dUTP, deoxyuridine (5'-)triphosphate.

Genes annotated directly (1):
- CDADC1 (cytidine and dCMP deaminase domain containing 1): involved in, IEA

Identifier: GO:0006229
Synonyms: dUTP anabolism; dUTP biosynthesis; dUTP formation; dUTP synthesis
Parent terms: is a deoxyribonucleoside triphosphate biosynthetic process; is a pyrimidine deoxyribonucleoside triphosphate biosynthetic process; is a pyrimidine deoxyribonucleotide biosynthetic process; is a dUTP metabolic process
